Acute Lung Injury
Homo sapiens, Comparative Toxicogenomics Database

Identifier: MESH:D055371

Therapeutic target genes (17):
- ACE2 (angiotensin converting enzyme 2): PMID 27302421
- APOA1 (apolipoprotein A1): PMID 20972769
- ASCL1 (achaete-scute family bHLH transcription factor 1): PMID 20554700
- CAT (catalase): PMID 15612528
- HSPA12B (heat shock protein family A (Hsp70) member 12B): PMID 38901789
- IL33R (interleukin 33 receptor): PMID 21352201
- MIR99B (microRNA 99b): PMID 33109608
- NEAT1 (nuclear paraspeckle assembly transcript 1): PMID 34687491
- NFE2L2 (NFE2 like bZIP transcription factor 2): PMID 24812154
- PGF (placental growth factor): PMID 39233289
- PPARG (peroxisome proliferator activated receptor gamma): PMID 21153920
- PRDM1 (PR/SET domain 1): PMID 33109608
- SFTPD (surfactant protein D): PMID 30060251
- TNFAIP6 (TNF alpha induced protein 6): PMID 26313688
- TXN (thioredoxin): PMID 16298680
- USP18 (ubiquitin specific peptidase 18): PMID 33930521
- VIP (vasoactive intestinal peptide): PMID 8643465

Marker or mechanism genes (25):
- TFF1 (trefoil factor 1): PMID 19880587
- TFF2 (trefoil factor 2): PMID 19880587
- VEGFA (vascular endothelial growth factor A): PMID 39233289
- TNF (tumor necrosis factor): PMID 34390737
- IL17A (interleukin 17A): PMID 28600744
- MT2A (metallothionein 2A): PMID 16166738
- EDN1 (endothelin 1): PMID 16625121
- ACVR1 (activin A receptor type 1): PMID 21297076
- MIR483 (microRNA 483): PMID 32062619
- FASLG (Fas ligand): PMID 11778176
- TGFB1 (transforming growth factor beta 1): PMID 16100012
- MT1: PMID 16166738
- IL6 (interleukin 6): PMID 32062619
- MYLK (myosin light chain kinase): PMID 19374788
- SIRT2 (sirtuin 2): PMID 32063085
- MYD88 (MYD88 innate immune signal transduction adaptor): PMID 38735591
- IL4I1 (interleukin 4 induced 1): PMID 36537648
- FAS (Fas cell surface death receptor): PMID 11778176
- IL1B (interleukin 1 beta): PMID 32062619
- GPNMB (glycoprotein nmb): PMID 38166464
- NLRP3 (NLR family pyrin domain containing 3): PMID 33012731, 36627344
- CXCL2 (C-X-C motif chemokine ligand 2): PMID 27525872
- CASP3 (caspase 3): PMID 32062619
- EPHX1 (epoxide hydrolase 1): PMID 26840748
- ICAM1 (intercellular adhesion molecule 1): PMID 17973899, 27525872
